Structure: abdominal 6 ventral multidendritic neuron v'td1
Species: Drosophila melanogaster
Database: Alliance of Genome Resources curated wild-type expression
Description: Any larval abdominal ventral multidendritic neuron v'td1 (FBbt:00002573) that has its soma located in some larval abdominal segment 6 (FBbt:00001753).
Identifier: FBbt:00002579
Parent terms: is a larval abdominal 6 neuron; is a larval abdominal ventral multidendritic neuron v'td1

Genes expressed here (3):
- Ir56a (Ionotropic receptor 56a): (third instar larval stage, in situ reporter) PMID:29367405
- Ir76b (Ionotropic receptor 76b): (third instar larval stage, in situ reporter) PMID:29367405
- pdm3 (pou domain motif 3): (third instar larval stage, immunohistochemistry) PMID:29367405; (third instar larval stage, in situ reporter) PMID:29367405
